# MAP3K7 (mitogen-activated protein kinase kinase kinase 7)

Organism: Homo sapiens
Source: KEA3, GTEx.coexp library
Content: genes co-expressed with the kinase across GTEx samples

Co-expressed genes (300):
ZNF660, NOL8, CCAR1, ZNF225, ZNF286B, PPIL4, NAA25, TIGD7, ZNF773, ANKRD26, ZNF780B, TIAL1, SKIC3, MED28, CARF, ZNF45, LATS1, KRIT1, ZNF343, CDC27, MTX3, PRP4K, RIF1, MAP4K5, ZNF674,
ZNF12, ICE1, POLK, ZMYM4, KLHDC1, SRSF1, MED23, ANKRD13C, CTDSPL2, HEATR6, FBXW8, ZC3H11A, ZNF354C, ZNF785, BBS7, CNOT2, ZBTB41, ZNF417, RBM26, TSLIG2, CWC22, GORAB, ZCCHC4, TRPM7, GXYLT1,
GOLT1B, ZNF227, CEP44, ZNF148, WARS2-AS1, ZNF17, CCNT2, PHIP, ZFP30, ZNF32-AS1, ZNF32-AS2, TRIM52, ZNF776, MON2, HERC4, PCID2, UTP6, ZNHIT6, WDR75, CSNK1G3, TBCK, ZEB1-AS1, SNHG21, ATRX, RCN1,
ZC3HAV1L, UHRF2, ANKRA2, ZNF484, ZNF567, ZNF614, NUP133, TEX10, GPX8, HNRNPH3, ZNF605, ZNF286A, HNRNPA1L2, CCDC66, TAS2R14, TNKS2, ANKRD17, VPS13C, QSER1, SF3B1, LYSMD3, ZNF623, ZBTB1, REV1, ZNF638,
PRPF39, SNRNP48, PDS5A, CHROMR, EDA2R, BBS10, ZNF550, ZNF674-AS1, ERCC6, PHF6, ZNF566, SOCS5, ZNF397, ZSCAN23, PROX2, ZRANB2, KMT2A, KIAA1586, MOSMO, CEP120, TET1, CEP290, AFF4, AP4E1, CDK13,
TMEM263, SMG1, RBM45, PLAG1, ZNF284, SP4, ATM, TAS2R5, YTHDC2, PIBF1, ZNF140, LRIG2, RO60, KLHL9, ZNF37A, GTPBP10, SMAD5, ZNF197, DEK, EPM2AIP1, NEMF, KRABD5, FAM156B, FKTN, FNBP4,
CPSF6, ZBED5, USP45, ZNF221, TAF1, ZFP37, ZNF718, ZNF81, GPALPP1, INTS2, METTL15, ZNF699, SHPRH, ZNF568, LRCH3, TAS2R19, PRPF40A, ZNF678, SLC25A32, PRIMPOL, PAXIP1-AS2, CGGBP1, TTC21B, SENP6, CHM,
ZNF419, ZNF234, BDP1, BCLAF1, TNPO1, ZNF585A, TARDBP, MBTPS2, TAF1A, ZNF791, SART3, SRRM1, TRNT1, FKBP10, ZBED8, RPS6KB1, SIKE1, ZNF594, CASP8AP2, KLHL28, EEA1, DCAF17, TAS2R20, ZNF322, MTREX,
ZBED6, ZNF528, ZZZ3, ZNF112, ELP2, ICE2, ALKBH8, ZNF224, RBM12B, BIVM, NOC3L, OTUD6B, SEC24B-AS1, ZNF549, GOPC, RBAK, TCERG1, TRMT13, HMG20A, ZFP14, FAM133B, POT1, CHD9, SMARCAD1, MYSM1,
GNPDA2, RMP64, RICTOR, TMEM267, PPIG, ZC3H7A, NUP54, COMMD2, PPHLN1, ZNF182, ZNF841, GABPA, SMC5, WDR36, FKBP14, DPY19L4, TAF2, HNRNPDL, NPHP3, PLEKHA8, AGO3, COPS2, NSD3, RBM25, ERCC6L2,
ZNF175, N4BP2L2, RASA1, ZNF461, ZNF320, ATG12, ZNF644, ZNF84, ZMYM6, U2SURP, ZNF654, PPWD1, THUMPD2, ZNF347, BPTF, E2F5, AASDH, C8orf44, USP48, UBA6, SPIN3, PNISR, TMX3, YTHDC1, FUBP1,
DCAF16, EPG5, TEFM, MED17, DNAJB14, ADAM10, PUS7L, ZSCAN30, TBC1D23, KIN, ZNF260, ZNF527, ZNF146, ZNF283, PCNX4, PTAR1, MIR4453HG, RAB3GAP2, PAXBP1, KRR1, EMSY, RC3H2, PDE6C, WASHC4, ZNF665
